Organism: Homo sapiens
Source: Enrichr library Rare Diseases GeneRIF ARCHS4 Predictions
Set type: genes associated with a disease
Resource: https://www.ncbi.nlm.nih.gov/gene/about-generif

Genes (200):
ABCD1, ACOD1, ACSL1, ADA2, ADAM8, ADGRE2, ADORA2A, AMPD3, AOAH, AP5B1, APOBR, AQP9, ARAP1, ARHGEF11, ARHGEF2, ARRB2, B4GALT5, BCL3, C1QA, C1QC, C3AR1, C5AR1, CAPG, CASP5, CCR1,
CCR5, CCRL2, CD14, CD163, CD274, CD300E, CD300LB, CD4, CD68, CEBPB, CHMP4B, CHST11, CHST15, CLEC4E, CLEC5A, CREG1, CSF1R, CSF2RB, CTSB, CTSS, CTSZ, CXCL16, CXCL3, CXCL8, CYBA,
CYBB, CYTH4, DENND5A, DHX58, EFHD2, EHBP1L1, EHD1, ELF4, ELL, EMILIN2, FCER1G, FCGRT, FGR, FMNL1, FTL, GAA, GBP2, GMIP, GNAI2, GPR132, GPR84, GRAMD1A, GRINA, GRN, HCAR2,
HCK, HELZ2, HK3, ICAM1, IER3, IFI30, IFNGR2, IL10RA, IL17RA, IL1B, IL1RN, IL27, IRAK2, IRF5, ITGAX, LACTB, LAMP1, LAPTM5, LCP2, LGALS9, LILRA3, LILRA6, LILRB1, LILRB2, LILRB3,
LILRB4, LILRB5, LITAF, LRRC25, LYN, MAN2B1, MAP2K3, MAPKAPK2, METRNL, MGAT1, MMP19, MMP9, MOB3C, MPEG1, MSC, MX2, MYO1F, MYO9B, NADK, NAMPT, NCF1, NCF1B, NCF1C, NCF2, NFAM1,
NFKB1, NFKB2, NFKBIE, NINJ1, NOD2, NPL, OASL, OGFR, OGFRL1, OSCAR, PFKFB3, PIK3AP1, PIK3R5, PILRA, PIM3, PLAUR, PLEKHM2, PLEKHO1, PLEKHO2, PPP1R18, PRKCD, PSAP, PTAFR, PTGS2, RAB35,
RAB7B, RELB, RHOG, RNF19B, SBNO2, SECTM1, SERPINB2, SIGLEC1, SIGLEC9, SIRPA, SLAMF7, SLC11A1, SLC15A3, SLC2A6, SLC43A2, SOCS3, SOD2, SPHK1, SPI1, SQOR, SRC, STAB1, STK40, STX11, STXBP2,
TBXAS1, TCIRG1, TGFB1, THEMIS2, TICAM1, TLR2, TLR4, TLR8, TMEM127, TNF, TNFAIP2, TNFRSF1B, TNIP1, TOM1, TRAF1, TREM1, TRIM25, TYMP, TYROBP, UNC93B1, VASP, VAV1, WAS, ZC3H12A, ZNF710

Gene list: Human monocytic ehrlichiosis
